Organism: Caenorhabditis elegans
Source: WormEnrichr library GO Molecular Function AutoRIF Predicted zscore
Set type: genes predicted for the term from their co-expression with genes already linked to it

Genes (200):
memb-2, F43G9.4, ran-1, mig-5, B0304.4, trmt-10C.1, ccnk-1, cup-15, B0205.1, ZK688.9, pmlr-1, Y54G2A.12, lipt-1, pph-4.2, ccch-3, aos-1, har-2, trcs-1, F26A1.1, asfl-1, Y119C1A.1, npp-18, lin-54, pigv-1, atx-3,
gkow-1, T26A5.6, trul-1, wdr-4, wee-1.3, npp-23, exos-3, smc-5, F57A10.4, H04D03.2, rpb-3, T12G3.6, C02F5.13, phf-30, ZC53.1, D2005.7, pid-3, usip-1, K07A1.17, bath-41, C16C8.12, Y62F5A.12, ztf-8, F07H5.10, nse-4,
F14H3.4, suds-3, C27D8.4, mig-32, ess-2, fbxa-215, bath-42, W06B4.1, T24D1.2, Y39B6A.10, eco-1, gfl-1, eaf-1, F56F11.4, usp-46, sgo-1, air-1, eri-1, mans-4, prp-18, pigc-1, C49H3.4, T04A8.8, nasp-2, dsb-2,
fbxa-206, cyn-10, F41G3.6, bath-30, F14H3.5, ssup-72, H31G24.3, plk-1, psf-3, ska-1, egc-2, F26G5.1, C06H2.7, rfc-3, T23B3.1, lag-1, ima-1, bath-2, sun-1, C16C8.16, dhhc-3, sut-6, D2030.8, mei-1, C36B1.14,
F55H2.7, psf-1, gras-1, tsp-12, mre-11, C50B6.3, C13G5.2, skr-17, era-1, F14D7.2, W03C9.2, Y24F12A.1, orc-1, dnj-5, arle-14, pen-2, cpsf-4, C17G10.1, apc-11, vrk-1, dscc-1, dnj-22, dnj-26, dnj-23, tdpt-1,
picc-1, F40G12.11, ari-1.4, cpna-3, C35D10.6, enee-1, F55A11.4, fsn-1, dut-1, swah-1, cdk-1, slfl-3, snpc-1.2, Y42H9B.3, mel-26, F10E9.3, txdc-15, blos-4, R05G9.3, F32D8.4, hop-1, orc-4, gtf-2H3, sand-1, spr-2,
C16C8.4, rbbp-5, pig-1, ubxn-4, let-49, C27H6.9, C08H9.16, spn-4, cmt-1, mett-10, DY3.8, F44E2.7, klc-1, cyb-2.2, F18A1.7, ctnb-1, T10E9.1, F48A11.4, fbxa-170, C28C12.12, gln-6, tbp-1, C50E3.12, gld-3, lsm-1,
fem-3, bath-15, idi-1, leo-1, F31B9.3, C42C1.8, tost-1, F52C6.2, hpr-17, asps-1, Y106G6H.6, cdc-7, Y52E8A.2, mrg-1, htp-2, C08F8.3, K05C4.7, cyb-2.1, chk-1, F44B9.8, D1007.8, jhdm-1, T02E1.2, rad-51, F52B5.2

Set: DNA-(apurinic or apyrimidinic site) lyase activity (GO:0003906)
